# Skin - Keratinocyte (other) (cell type enriched in tissue)

Organism: Homo sapiens
Source: Human Protein Atlas

Genes (378):
TESK2, OLFM2, CCDC137, PTPN3, IKZF2, LTA4H, PNPLA1, IL34, LSR, DUOX1, CYP2J2, KRT12, COL17A1, KDF1, BNIPL, POU3F1, TFAP2E, NSFL1C, CYP2W1, KRT77, NMNAT3, ELMO3, RNF187, GNG12, TNFRSF18,
IL36R, DEF6, MAB21L4, SH3RF2, RHBDL2, TSLIG3C, ANXA8, SACK1B, CCND1, ATPAF2, PTPRZ1, SPPL3, NMU, NGEF, ETV3, GM2A, RAB40C, AK4, CDCA4, SOX15, CYP2C18, DTX2, BCL11B, IPPK, KRT24,
PYCARD, TP63, ACVR2A, YWHAZ, S1PR5, DSC1, PGAP2, ESRP1, UGT1A6, VAMP8, SLC39A2, ETV2, ANXA8L1, HK1, PRICKLE3, DSP, INKA1, PLEK2, EPS15L1, SH3BP1, IMPA2, TCEA3, BBOX1, GALNT1, MAL2,
GATA3, SLC16A10, MAB21L3, PTK6, ANKRD18B, IL1RN, RDH12, TBC1D22B, ALDH3A2, FBXO27, ZDHHC3, RPLP1, PPM1J, CYB5R1, CENPP, JUP, SLC6A11, AADACL2, TMEM45A, CAPN1, RCC2, TBC1D2, WNT3A, CLEC2A, ZBTB22,
EVPL, PLD1, MRM3, RNF141, ALDH3A1, TINCR, TMEM154, ASCL2, KLK8, TLCD3A, RAC1, SELENOI, PEF1, BLOC1S3, ZNF57, TM9SF4, EXOSC7, HS3ST6, ZNF750, DNAH3, KRT10, GIPC1, STAR, RAB25, DEGS1,
MGST2, CYP39A1, TSEN34, TNFRSF19, FOXJ1, ACAD9, NR1D1, SLC35F2, PERP, DNMBP, TNNT1, CSTPP1, GRTP1, CASP14, BAIAP2, HLA-B, TRAK1, LRSAM1, ZNF416, CSTA, UBE2G1, LDAF1, CDX4, LAD1, RIN1,
LRBA, SLC47A1, TACSTD2, PPP2R3A, OSBPL2, SEMA3F, SDR16C5, MPP7, TMEM40, USP5, VSIG10L2, TTC22, TMEM63B, BICD2, RTN4R, CDCP1, LRIT2, MAST1, P2RY1, STAP2, ARF5, RGMB, GNAI1, CNOT2, KRT1,
SERPINB2, TMEM11, ERP29, HMGA1, FNTB, ANKRD18A, DGKA, ANKRD35, DDB2, TULP4, DYNC1LI1, AP1M2, PAK6, SFTPD, WNT7B, PLPP2, CIMAP2, TAP1, NELFA, ABHD6, NSG1, DNAJA4, SOX6, UBAC1, PPP1R14C,
PRKCZ, GRHL2, TMEM271, CCL27, ANKRD22, SEPTIN8, ATP2B4, VPS37C, KLRF2, IL20RB, KRT2, PTPN13, HCAR2, MAF, EXOC6B, B3GNT4, SDC1, RNF167, FAAH2, RAB8A, DNAJB2, CHP2, FAM117B, PPP2R2C, ZDHHC5,
TOLLIP, CBR1, AP1S1, AK7, FERMT1, NFE2L2, ORAI1, CTNND1, RAET1E, CLSTN1, STXBP2, KRT14, PLEKHG5, RAPGEFL1, SLC35F6, OTUD1, KLK11, SLC6A9, CAPG, RNH1, CBLC, TMEM54, THEM5, LGALS7B, ZNF16,
POLR3B, NHSL1, POP7, KLC3, ADORA2B, PIK3C2B, RAB5B, DYNLL1, MFSD2A, IFNLR1, TMEM134, EPHB1, LYPD6B, NDFIP2, ELL3, WDR47, INAVA, PLP2, TTLL12, PGAP4, ESPN, BCL2L10, OSBPL6, IGSF8, KLF5,
FOXQ1, SMIM29, TECR, FANCE, EML2, ZNF385A, MST1R, ABTB3, TTC39A, TFAP2A, F2RL1, KRT3, ZNF706, DAAM1, SUSD2, TRIM29, GAMT, RTN4RL1, MAML3, RTCB, DSG1, NDE1, HSPB1, RNF43, GJB5,
NHLH2, MGME1, TSPAN5, LRP4, TUFT1, DSC3, TRPM4, TRAFD1, EXOC4, ATP10B, PRKCB, EFNA3, GTF3C1, SPINT2, WNT4, MARK2, ARL4D, POU2F3, AQP3, PLA2G4F, CHD8, TACC2, FBXW7, TMEM203, BCL11A,
ENSA, ADIPOR1, CLDN1, WNT16, GDPD2, GRIP1, HCAR3, KDM2B, MCUR1, DBP, GAL3ST4, AMPD3, KCNK7, MACROH2A2, CDHR1, EZR, COQ2, ACVR1B, FAM234B, LY6D, TTC39C, PSAT1, CBARP, NUAK2, MMP28,
NECTIN4, PARD6G, PPP1R13L, KCNS1, EXPH5, GSDMC, TFAP2C, DMTN, ARF6, ZDHHC12, DLG2, LSP1, GNB2, IRF6, EEF1G, MAPK13, LSM14B, RAB38, WNT3, TRIM7, PTGS1, RAB11A, CLIC1, MORN3, SERPINB5,
APEX2, RHOV, CA12
